GO term: camera-type eye development
Species: Danio rerio
Database: Gene Ontology annotations
Description: The process whose specific outcome is the progression of the camera-type eye over time, from its formation to the mature structure. The camera-type eye is an organ of sight that receives light through an aperture and focuses it through a lens, projecting it on a photoreceptor field.
Identifier: GO:0043010
Parent terms: is a eye development
Child terms with annotated genes: extraocular skeletal muscle development (2); lens development in camera-type eye (52); embryonic camera-type eye development (42); camera-type eye morphogenesis (133); retina development in camera-type eye (198); cornea development in camera-type eye (5); camera-type eye photoreceptor cell development (4)
Aspect: biological process
Evidence codes: IBA biological aspect of ancestor; IDA direct assay; IEA electronic annotation; IGI genetic interaction; IMP mutant phenotype

Genes annotated directly (71):
- abhd12 (abhydrolase domain containing 12, lysophospholipase): acts upstream of or within, IMP PMID:27890673
- aldh7a1 (aldehyde dehydrogenase 7 family, member A1): acts upstream of or within, IGI with znf703, ZFIN:ZDB-MRPHLNO-141014-5 PMID:25004007; IMP PMID:25004007
- ankrd33aa (ankyrin repeat domain 33Aa): acts upstream of or within, IMP PMID:31934309
- ankrd33ab (ankyrin repeat domain 33Ab): acts upstream of or within, IMP PMID:31934309
- atoh7 (atonal bHLH transcription factor 7): acts upstream of or within, IMP PMID:18653554
- bbs5 (Bardet-Biedl syndrome 5): acts upstream of or within, IMP PMID:24559376
- bcor (BCL6 corepressor): acts upstream of or within, IMP PMID:15004558
- ca14 (carbonic anhydrase 14): acts upstream of or within, IMP PMID:31934309
- cep290 (centrosomal protein 290): acts upstream of or within, IGI with ZFIN:ZDB-MRPHLNO-060209-5, ZFIN:ZDB-MRPHLNO-080428-2 PMID:22446187
- cib2 (calcium and integrin binding family member 2): acts upstream of or within, IMP PMID:23023331
- ctbp2a (C-terminal binding protein 2a): acts upstream of or within, IMP PMID:15673675
- dixdc1a (DIX domain containing 1a): acts upstream of or within, IMP PMID:12526749
- dlx3b (distal-less homeobox 3b): acts upstream of or within, IGI with ZFIN:ZDB-MRPHLNO-041109-1, ZFIN:ZDB-MRPHLNO-041110-1 PMID:15728669
- dlx4b (distal-less homeobox 4b): acts upstream of or within, IGI with ZFIN:ZDB-MRPHLNO-041109-1, ZFIN:ZDB-MRPHLNO-041110-1 PMID:15728669
- dmbx1a (diencephalon/mesencephalon homeobox 1a): acts upstream of or within, IMP PMID:12142024
- dspa (desmoplakin a): acts upstream of or within, IGI with ZFIN:ZDB-CRISPR-220913-45, ZFIN:ZDB-CRISPR-220913-46, ZFIN:ZDB-CRISPR-220913-47, ZFIN:ZDB-CRISPR-220913-48 PMID:34162866 | involved in, IEA
- dspb (desmoplakin b): acts upstream of or within, IGI with ZFIN:ZDB-CRISPR-220913-45, ZFIN:ZDB-CRISPR-220913-46, ZFIN:ZDB-CRISPR-220913-47, ZFIN:ZDB-CRISPR-220913-48 PMID:34162866 | involved in, IEA
- egr1 (early growth response 1): acts upstream of or within, IMP PMID:17110908
- eif3ea (eukaryotic translation initiation factor 3, subunit E, a): acts upstream of or within, IMP
- fam169ab (family with sequence similarity 169 member Ab): acts upstream of or within, IMP PMID:31934309
- fgf19 (fibroblast growth factor 19): acts upstream of or within, IMP PMID:16256099; IMP PMID:17000708
- foxc1a (forkhead box C1a): acts upstream of or within, IGI with ZFIN:ZDB-MRPHLNO-061111-2, ZFIN:ZDB-MRPHLNO-061111-3 PMID:17000708; IGI with ZFIN:ZDB-MRPHLNO-061111-2, ZFIN:ZDB-MRPHLNO-061111-3 PMID:19458328
- foxc1b (forkhead box C1b): acts upstream of or within, IGI with ZFIN:ZDB-MRPHLNO-061111-2, ZFIN:ZDB-MRPHLNO-061111-3 PMID:17000708; IGI with ZFIN:ZDB-MRPHLNO-061111-2, ZFIN:ZDB-MRPHLNO-061111-3 PMID:19458328
- fzd5 (frizzled class receptor 5): acts upstream of or within, IMP PMID:26908622
- gdf6a (growth differentiation factor 6a): acts upstream of or within, IMP PMID:19129173; IGI with ZFIN:ZDB-GENO-091208-7, ZFIN:ZDB-MRPHLNO-140618-4 PMID:23737474; IGI with ZFIN:ZDB-GENO-140623-8, ZFIN:ZDB-MRPHLNO-140618-4 PMID:23737474; IMP PMID:23737474
- gnrh3 (gonadotropin-releasing hormone 3): acts upstream of or within, IMP PMID:16934393 | involved in, IBA
- gpatch3 (G-patch domain containing 3): acts upstream of or within, IMP PMID:28397860
- grifin (galectin-related inter-fiber protein): acts upstream of or within, IMP PMID:31934309
- ift54 (intraflagellar transport 54): acts upstream of or within, IMP PMID:26487268
- igf1ra (insulin like growth factor 1a receptor): acts upstream of or within, IMP PMID:16705083
- igf1rb (insulin like growth factor 1b receptor): acts upstream of or within, IMP PMID:16705083
- inpp5ka (inositol polyphosphate-5-phosphatase Ka): acts upstream of or within, IGI with ZFIN:ZDB-MRPHLNO-170505-10, ZFIN:ZDB-MRPHLNO-170505-9 PMID:28190456
- inpp5kb (inositol polyphosphate-5-phosphatase Kb): acts upstream of or within, IGI with ZFIN:ZDB-MRPHLNO-170505-10, ZFIN:ZDB-MRPHLNO-170505-9 PMID:28190456
- kcnj14 (potassium inwardly rectifying channel subfamily J member 14): acts upstream of or within, IMP PMID:31934309
- krt18a.1 (keratin 18a, tandem duplicate 1): acts upstream of or within, IMP PMID:39273043
- krt8 (keratin 8): acts upstream of or within, IMP PMID:39273043
- lepa (leptin a): acts upstream of or within, IMP PMID:22841760
- lepr (leptin receptor): acts upstream of or within, IMP PMID:22841760
- lhx2b (LIM homeobox 2b): acts upstream of or within, IMP PMID:16436624
- lrit2 (leucine-rich repeat, immunoglobulin-like and transmembrane domains 2): acts upstream of or within, IMP PMID:31934309
- mab21l2 (mab-21-like 2): acts upstream of or within, IMP PMID:25719200; IMP PMID:33416493; IMP PMID:39455595
- mapda (N6-Methyl-AMP deaminase): acts upstream of or within, IMP PMID:31934309
- mcm2 (minichromosome maintenance complex component 2): acts upstream of or within, IMP PMID:34162866
- med27 (mediator complex subunit 27): acts upstream of or within, IMP PMID:16582438
- mkks (MKKS centrosomal shuttling protein): acts upstream of or within, IGI with ZFIN:ZDB-MRPHLNO-060209-5, ZFIN:ZDB-MRPHLNO-080428-2 PMID:22446187
- neurod4 (neuronal differentiation 4): acts upstream of or within, IMP PMID:34162866 | involved in, IBA
- nr1h3 (nuclear receptor subfamily 1, group H, member 3): acts upstream of or within, IMP PMID:26427652
- nr2f1a (nuclear receptor subfamily 2, group F, member 1a): acts upstream of or within, IGI with ZFIN:ZDB-CRISPR-220913-33, ZFIN:ZDB-CRISPR-220913-34, ZFIN:ZDB-CRISPR-220913-35, ZFIN:ZDB-CRISPR-220913-36 PMID:34162866
- nr2f1b (nuclear receptor subfamily 2, group F, member 1b): acts upstream of or within, IGI with ZFIN:ZDB-CRISPR-220913-33, ZFIN:ZDB-CRISPR-220913-34, ZFIN:ZDB-CRISPR-220913-35, ZFIN:ZDB-CRISPR-220913-36 PMID:34162866
- nr6a1a (nuclear receptor subfamily 6, group A, member 1a): acts upstream of or within, IGI with ZFIN:ZDB-MRPHLNO-250911-2, ZFIN:ZDB-MRPHLNO-250911-4 PMID:40610405 | involved in, IEA
- nr6a1b (nuclear receptor subfamily 6, group A, member 1b): acts upstream of or within, IGI with ZFIN:ZDB-MRPHLNO-250911-2, ZFIN:ZDB-MRPHLNO-250911-4 PMID:40610405 | involved in, IEA
- otud4 (OTU deubiquitinase 4): acts upstream of or within, IGI with ZFIN:ZDB-MRPHLNO-140306-1, ZFIN:ZDB-MRPHLNO-140306-2 PMID:23656588; IMP PMID:23656588
- paics (phosphoribosylaminoimidazole carboxylase, phosphoribosylaminoimidazole succinocarboxamide synthetase): acts upstream of or within, IMP PMID:19570845
- pard3ab (par-3 family cell polarity regulator alpha, b): acts upstream of or within, IMP PMID:15081374
- pitx2 (paired-like homeodomain 2): acts upstream of or within, IMP PMID:27297886; IMP PMID:29506241 | involved in, IEA
- pitx3 (paired-like homeodomain 3): acts upstream of or within, IMP PMID:15728669 | involved in, IEA
- pleca (plectin a): involved in, IEA
- plecb (plectin b): involved in, IEA
- ppef2a (protein phosphatase with EF-hand domain 2a): acts upstream of or within, IMP PMID:31934309
- ppef2b (protein phosphatase with EF-hand domain 2b): acts upstream of or within, IMP PMID:31934309
- ppm1na (protein phosphatase, Mg2+/Mn2+ dependent, 1Na (putative)): acts upstream of or within, IMP PMID:31934309
- ptch2 (patched 2): acts upstream of or within, IMP PMID:18479681; IMP PMID:30333214
- rnf216 (ring finger protein 216): acts upstream of or within, IGI with ZFIN:ZDB-MRPHLNO-140306-1, ZFIN:ZDB-MRPHLNO-140306-2 PMID:23656588; IMP PMID:23656588
- serpine3 (serpin peptidase inhibitor, clade E (nexin, plasminogen activator inhibitor type 1), member 3): acts upstream of or within, IMP PMID:35727138
- shha (sonic hedgehog signaling molecule a): acts upstream of or within, IDA PMID:15728669
- stk3 (serine/threonine kinase 3 (STE20 homolog, yeast)): acts upstream of or within, IMP PMID:24828882
- stra6l (STRA6-like): acts upstream of or within, IMP PMID:32365517
- tcf12 (transcription factor 12): acts upstream of or within, IMP PMID:34162866
- tead1a (TEA domain family member 1a): acts upstream of or within, IGI with ZFIN:ZDB-CRISPR-220913-37, ZFIN:ZDB-CRISPR-220913-38, ZFIN:ZDB-CRISPR-220913-39, ZFIN:ZDB-CRISPR-220913-40 PMID:34162866
- tead1b (TEA domain family member 1b): acts upstream of or within, IGI with ZFIN:ZDB-CRISPR-220913-37, ZFIN:ZDB-CRISPR-220913-38, ZFIN:ZDB-CRISPR-220913-39, ZFIN:ZDB-CRISPR-220913-40 PMID:34162866
- wnt11f2 (wnt 11, family member 2): acts upstream of or within, IMP PMID:22773843; IMP PMID:9007240

Further genes annotated to more specific terms (259):
rpgrb, sipa1l3, crygm2d21, kirrel1a, myo6b, fbn1, cdh2, sema6ca, slc12a5b, hist2h3ca1, cacna2d4b, dmbx1b, nrf1, prickle2b, cfi, lum, cux2b, stim2a, rpgrip1, clcc1, atp6v0ca, afap1l2, itgb1a, lhx1a, slbp,
cacnb2a, ttll11, mia3, dnmt1, suv39h1a, il7r, fn1a, efnb2a, tbx5a, fat1b, fgf8a, pax6b, yap1, lmo2, pikfyve, si:dkey-57a22.15, tyrp1a, tfap2a, hspa8, get1, crygs1, insm1a, tdrd7b, tln1, alcama,
crygm2d9, cnga3b, map1ab, tbcd, pax6a, dusp26, cdh11, crygm2e, vax1, ints7, cpamd8, reep6, pbx2, adamts16, llgl1, timp2b, atp6v0d1, znf703, pomgnt2, nhsa, fat1a, fgf3, rp1l1a, plxna1a, nphs1,
trappc11, phactr4b, usp45, alx3, znf513a, znf644a, myod1, nsfb, unc45b, dctn1b, prmt6, pals1a, sacs, nes, bmp7b, prom1a, bicdl1, otx2a, inpp5e, pals2b, tapt1b, seraf, uhrf1, mcm3, ift46,
phactr4a, crx, tatdn1, irx1a, ptpra, ndp, rax, rbm24a, crybb1l1, sfrp1a, sypb, dcaf8, exosc2, dctn1a, otx2b, prox1a, tdgf1, tcf4, bfsp1, smarca5, abcb6a, cfdp1, bbs9, f8, lamb4,
cnga3a, dhx32b, atxn7, apc, ccnd1, tbx2b, ptf1a, atp6ap1b, cadm2b, stat3, ptch1, cadm1a, cactin, lmo4la, znf503, synj1, ipo13b, vax2, atf4a, popdc1, lmx1bb, atp6v0e1, cad, fzd4, meis1b,
top2b, htr1fa, tcf7l1a, ush1c, otx1, htr1fb, cryaa, rp1l1b, plxna2, nr2e3, kif3b, epha4a, stim2b, tfec, wfs1b, gmds, neurod1, marcksl1a, znf644b, six6a, rnf2, rbm42, mab21l1, gnl3, chd7,
ran, ush2a, nhsb, cnnm4b, wrap73, znf469, per1b, gfap, crygm2d1, adamts10, tulp1a, bcl6aa, mafba, cadm4, toporsa, cep76, ift122, igf2bp1, rx2, atp6v1h, sema4aa, sptbn5, ift172, six1b, ezrb,
mia2, mib1, marcksl1b, cdk5r1b, tulp1b, prkci, gle1, tbc1d32, cldn19, tapt1a, wfs1a, med24, mmp28, dnmt3bb.2, dnajb1b, chaf1b, hsf4, pde6a, olfm1a, hsf1, emc3, rp2, pcare1, znf408, cdhr1a,
pax10, foxh1, ranbp9, nid2a, rx1, bbs4, atp6v0b, psmc3, xirp1, crygn2, crygn1, poc1b, prpf31, si:dkey-92j12.5, fen1, lbhl, gjb1b, smo, lamb2, apcdd1l, tdrd7a, tubgcp3, sema6a, cacna2d4a, plaat1,
sox21b, foxn4, sf1, slitrk2, eys, sigmar1, adamtsl4, hdac1, alx1
